Organism: Homo sapiens
Source: Harmonizome dataset Pathway Commons Protein-Protein Interactions
Set type: interacting protein
Association: protein-protein associations from low-throughput or high-throughput protein-protein interaction data
Measurement: association by data aggregation

Genes (8):
- APPL1 (adaptor protein, phosphotyrosine interacting with PH domain and leucine zipper 1)
- CDC37L1 (cell division cycle 37 like 1, HSP90 cochaperone)
- HSP90B1 (heat shock protein 90 beta family member 1)
- TTC4 (tetratricopeptide repeat domain 4)
- UBAP1 (ubiquitin associated protein 1)
- UBC (ubiquitin C)
- USP25 (ubiquitin specific peptidase 25)
- VCP (valosin containing protein)

Gene list: KIAA1468
KIAA1468.  (NCBI Entrez Gene Database, 57614)
Link: http://www.ncbi.nlm.nih.gov/gene/57614
